Relations of Homo sapiens EXTL3 in MSigDB transcription factor motif sets, through Pathway Commons

EXTL3 has its expression controlled by ETS2; FOXO4; LMO2; NF1; REPIN1; STAT1; TCF3; ZEB1; ZIC3.